Organism: Danio rerio
Source: Alliance of Genome Resources curated wild-type expression (part 1 of 3)
Aspect: zebrafish anatomy

Genes expressed here (941):
- ostc: (Segmentation:1-4 somites, RNA in situ); (Segmentation:10-13 somites, RNA in situ); 2 more
- trpv4: (Pharyngula:Prim-5, RNA in situ) PMID:17161658; (Segmentation:14-19 somites, RNA in situ) PMID:17161658; 3 more
- flrt3 (fibronectin leucine rich transmembrane 3): (Segmentation:5-9 somites, RNA in situ); (Segmentation:10-13 somites, RNA in situ); 1 more
- gorab: (Segmentation:5-9 somites, RNA in situ); (Segmentation:10-13 somites, RNA in situ); 1 more
- im:7158514: (Segmentation:14-19 somites, RNA in situ)
- hjv: (Segmentation:5-9 somites, RNA in situ) PMID:21113736; (Segmentation:1-4 somites, RNA in situ) PMID:21283739
- itga6a: (Segmentation:5-9 somites, RNA in situ); (Segmentation:1-4 somites, RNA in situ); 2 more
- pdzrn3b: (Segmentation:10-13 somites, RNA in situ) PMID:22252497; (Segmentation:14-19 somites, RNA in situ) PMID:22252497; 3 more
- serpinh1b: (Segmentation:26+ somites, RNA in situ); (Segmentation:14-19 somites, RNA in situ); 8 more
- gars1: (Pharyngula:Prim-5, RNA in situ) PMID:27008886
- megf6a: (Hatching:Long-pec, RNA in situ) PMID:33026655; (Pharyngula:Prim-25, RNA in situ) PMID:33026655
- vap: (Segmentation:20-25 somites, RNA in situ) PMID:22510405
- ell2: (Segmentation:1-4 somites, RNA in situ); (Segmentation:5-9 somites, RNA in situ); 1 more
- mnx1: (Segmentation:1-4 somites, RNA in situ) PMID:21989909; (Segmentation:1-4 somites, RNA in situ) PMID:15063174; 1 more
- cdc42ep5: (Segmentation:10-13 somites, RNA in situ); (Segmentation:1-4 somites, RNA in situ); 1 more
- waslb (WASP like actin nucleation promoting factor b): (Segmentation:5-9 somites, RNA in situ); (Segmentation:1-4 somites, RNA in situ); 1 more
- vgll2a: (Segmentation:5-9 somites, RNA in situ) PMID:21741961; (Segmentation:20-25 somites, RNA in situ) PMID:21741961; 7 more
- cabp1b: (Hatching:Long-pec, RNA in situ) PMID:23341937
- col2a1b: (Pharyngula:Prim-5, RNA in situ) PMID:24155663; (Segmentation:14-19 somites, RNA in situ) PMID:21723274
- sdf2l1: (Segmentation:14-19 somites, RNA in situ); (Segmentation:1-4 somites, RNA in situ); 2 more
- tjp1a: (Segmentation:10-13 somites, RNA in situ) PMID:17632043; (Segmentation:14-19 somites, RNA in situ); 1 more
- schip1: (Segmentation:1-4 somites, RNA in situ); (Segmentation:14-19 somites, RNA in situ); 2 more
- jag1b: (Segmentation:10-13 somites, RNA in situ) PMID:15830385
- ap2m1a: (Segmentation:1-4 somites, RNA in situ); (Segmentation:5-9 somites, RNA in situ); 1 more
- shdb: (Segmentation:1-4 somites, RNA in situ); (Segmentation:10-13 somites, RNA in situ); 1 more
- hmgb1a: (Pharyngula:Prim-5, immunohistochemistry) PMID:21527633
- pxylp1: (Segmentation:20-25 somites, RNA in situ); (Segmentation:10-13 somites, RNA in situ); 5 more
- kdelr2b: (Segmentation:1-4 somites, RNA in situ); (Pharyngula:Prim-5, RNA in situ); 5 more
- lnx2b: (Gastrula:Bud, RNA in situ) PMID:19668196; (Segmentation:10-13 somites, RNA in situ) PMID:19668196
- ugp2b: (Segmentation:5-9 somites, RNA in situ); (Segmentation:10-13 somites, RNA in situ); 1 more
- jag1a (jagged canonical Notch ligand 1a): (Segmentation:1-4 somites, RNA in situ) PMID:15830385; (Segmentation:1-4 somites, RNA in situ); 4 more
- sh3bgrl2 (SH3 domain binding glutamate-rich protein like 2): (Hatching:Long-pec, RNA in situ) PMID:27233781
- chpfa: (Segmentation:14-19 somites, RNA in situ) PMID:23703795; (Pharyngula:Prim-25, RNA in situ) PMID:23703795; 2 more
- dsc2l: (Segmentation:14-19 somites, RNA in situ); (Segmentation:10-13 somites, RNA in situ); 2 more
- hmcn2: (Segmentation:14-19 somites, RNA in situ); (Segmentation:10-13 somites, RNA in situ); 2 more
- tbx2b: (Segmentation:26+ somites, RNA in situ) PMID:10664151; (Gastrula:Bud, RNA in situ) PMID:10664151; 3 more
- sp5l: (Segmentation:1-4 somites, RNA in situ); (Segmentation:5-9 somites, RNA in situ); 1 more
- sb:cb915: (Segmentation:14-19 somites, RNA in situ)
- angptl6: (Segmentation:10-13 somites, RNA in situ); (Segmentation:20-25 somites, RNA in situ); 8 more
- dpt: (Adult, RNA in situ) PMID:23266816
- ccn2a: (Hatching:Long-pec, RNA in situ) PMID:20503371; (Hatching:Pec-fin, RNA in situ) PMID:20503371; 1 more
- mfap2: (Segmentation:14-19 somites, RNA in situ) PMID:16469878
- matn3b: (Pharyngula:Prim-5, RNA in situ); (Segmentation:26+ somites, RNA in situ); 1 more
- tpbg: (Segmentation:5-9 somites, RNA in situ); (Segmentation:1-4 somites, RNA in situ); 1 more
- matn3a: (Pharyngula:Prim-25, RNA in situ); (Pharyngula:High-pec, RNA in situ); 2 more
- sb:cb67: (Segmentation:26+ somites, RNA in situ); (Pharyngula:Prim-25, RNA in situ); 3 more
- nrip1b: (Segmentation:10-13 somites, RNA in situ); (Segmentation:1-4 somites, RNA in situ); 2 more
- mmp23bb: (Hatching:Long-pec, RNA in situ); (Pharyngula:High-pec, RNA in situ); 2 more
- dre-mir-462: (Larval:Day 5, RNA in situ) PMID:26265472; (Larval:Day 4, RNA in situ) PMID:26265472
- hectd3 (HECT domain E3 ubiquitin protein ligase 3): (Segmentation:5-9 somites, RNA in situ); (Segmentation:14-19 somites, RNA in situ); 2 more
- klf6a (KLF transcription factor 6a): (Segmentation:10-13 somites, RNA in situ) PMID:26015096; (Segmentation:10-13 somites, RNA in situ); 2 more
- sb:cb62 (sb:cb62): (Segmentation:14-19 somites, RNA in situ)
- ppp1r3ca: (Segmentation:5-9 somites, RNA in situ); (Segmentation:10-13 somites, RNA in situ); 1 more
- fmnl1a: (Hatching:Long-pec, RNA in situ) PMID:23072729
- foxd3: (Segmentation:1-4 somites, RNA in situ) PMID:22562198; (Segmentation:1-4 somites, RNA in situ) PMID:20685732
- oprm1: (Hatching:Long-pec, RNA in situ) PMID:23226419
- irx3a: (Segmentation:10-13 somites, RNA in situ); (Segmentation:1-4 somites, RNA in situ); 3 more
- jpt2 (Jupiter microtubule associated homolog 2): (Segmentation:10-13 somites, RNA in situ); (Segmentation:14-19 somites, RNA in situ); 2 more
- ankrd50l: (Segmentation:1-4 somites, RNA in situ); (Segmentation:10-13 somites, RNA in situ); 2 more
- tnfrsf1a: (Hatching:Pec-fin, RNA in situ) PMID:22956347
- thbs4b: (Segmentation:20-25 somites, immunohistochemistry) PMID:24941943; (Larval:Protruding-mouth, immunohistochemistry) PMID:24941943
- tdgf1: (Segmentation:5-9 somites, RNA in situ); (Segmentation:1-4 somites, RNA in situ); 10 more
- fmnl1b (formin like 1b): (Hatching:Long-pec, RNA in situ) PMID:23072729
- aldh18a1 (aldehyde dehydrogenase 18 family, member A1): (Hatching:Long-pec, RNA in situ); (Pharyngula:Prim-15, RNA in situ); 6 more
- wwtr1: (Segmentation:14-19 somites, immunohistochemistry) PMID:29283341
- gja1b: (Pharyngula:Prim-5, RNA in situ) PMID:15895415; (Pharyngula:Prim-25, RNA in situ); 3 more
- cabp5b: (Larval:Day 5, RNA in situ) PMID:23341937
- azin1a: (Segmentation:14-19 somites, RNA in situ); (Pharyngula:Prim-5, RNA in situ); 5 more
- ogg1 (8-oxoguanine DNA glycosylase): (Pharyngula:Prim-25, RNA in situ) PMID:24075420
- rab11fip5b: (Larval:Day 4, RNA in situ) PMID:32973079
- asph: (Segmentation:10-13 somites, RNA in situ); (Segmentation:14-19 somites, RNA in situ); 2 more
- rab14: (Pharyngula:Prim-5, RNA in situ); (Segmentation:14-19 somites, RNA in situ); 5 more
- eif4e1b: (Segmentation:10-13 somites, RNA in situ) PMID:10653355
- col2a1a: (Segmentation:10-13 somites, RNA in situ) PMID:9053309; (Segmentation:10-13 somites, RNA in situ) PMID:23942336; 39 more
- gulp1a: (Segmentation:20-25 somites, RNA in situ); (Segmentation:5-9 somites, RNA in situ); 5 more
- nlk1: (Gastrula:Bud, RNA in situ) PMID:15151990
- papss2b: (Pharyngula:Prim-15, RNA in situ); (Pharyngula:Prim-5, RNA in situ); 7 more
- mir199-3a: (Hatching:Long-pec, RNA in situ) PMID:24643020
- spout1: (Segmentation:1-4 somites, RNA in situ); (Segmentation:14-19 somites, RNA in situ); 2 more
- efhc2: (Pharyngula:Prim-25, RNA in situ) PMID:30349665; (Pharyngula:Prim-5, RNA in situ) PMID:30349665; 2 more
- lepr: (Pharyngula:Prim-15, RNA in situ) PMID:19941865; (Pharyngula:High-pec, RNA in situ) PMID:19941865; 1 more
- stk10: (Segmentation:5-9 somites, RNA in situ); (Segmentation:14-19 somites, RNA in situ); 2 more
- cxcr4b: (Hatching:Long-pec, RNA in situ); (Pharyngula:High-pec, RNA in situ)
- myod1: (Segmentation:5-9 somites, RNA in situ) PMID:34480404
- perp: (Pharyngula:Prim-5, RNA in situ) PMID:15529176
- galnt18b: (Pharyngula:Prim-5, RNA in situ) PMID:25026003; (Hatching:Long-pec, RNA in situ) PMID:25026003; 1 more
- selenof: (Segmentation:1-4 somites, RNA in situ); (Segmentation:10-13 somites, RNA in situ); 1 more
- c1galt1lb: (Segmentation:1-4 somites, RNA in situ); (Segmentation:14-19 somites, RNA in situ); 2 more
- crbn: (Hatching:Long-pec, RNA in situ) PMID:31055217
- brf1a: (Segmentation:1-4 somites, RNA in situ); (Segmentation:10-13 somites, RNA in situ); 1 more
- etv4: (Segmentation:5-9 somites, RNA in situ); (Segmentation:1-4 somites, RNA in situ); 2 more
- sgsm3: (Segmentation:1-4 somites, RNA in situ); (Segmentation:10-13 somites, RNA in situ); 1 more
- sb:cb916: (Segmentation:10-13 somites, RNA in situ); (Segmentation:5-9 somites, RNA in situ); 2 more
- pgm3: (Segmentation:5-9 somites, RNA in situ); (Segmentation:10-13 somites, RNA in situ); 2 more
- hk2: (Segmentation:5-9 somites, RNA in situ); (Segmentation:1-4 somites, RNA in situ); 1 more
- wu:fc23c09: (Segmentation:14-19 somites, RNA in situ) PMID:29283341
- stt3a: (Segmentation:14-19 somites, RNA in situ)
- ccn1l1: (Hatching:Long-pec, RNA in situ); (Pharyngula:High-pec, RNA in situ)
- fibinb: (Pharyngula:Prim-5, RNA in situ); (Segmentation:10-13 somites, RNA in situ); 7 more
- fn1a (fibronectin 1a): (Segmentation:5-9 somites, RNA in situ); (Pharyngula:Prim-5, RNA in situ); 9 more
- insig1: (Segmentation:5-9 somites, RNA in situ); (Segmentation:1-4 somites, RNA in situ); 2 more
- plekhg4: (Segmentation:10-13 somites, RNA in situ); (Segmentation:5-9 somites, RNA in situ); 1 more
- slc38a2: (Segmentation:14-19 somites, RNA in situ)
- pde7a: (Segmentation:14-19 somites, RNA in situ); (Segmentation:5-9 somites, RNA in situ); 2 more
- chsy3: (Hatching:Long-pec, RNA in situ) PMID:23703795; (Segmentation:14-19 somites, RNA in situ) PMID:23703795; 2 more
- caska: (Pharyngula:Prim-5, RNA in situ); (Segmentation:14-19 somites, RNA in situ); 2 more
- kdelr2a: (Segmentation:20-25 somites, RNA in situ); (Segmentation:14-19 somites, RNA in situ); 5 more
- lamc1: (Segmentation:5-9 somites, RNA in situ); (Segmentation:1-4 somites, RNA in situ); 8 more
- canx: (Segmentation:14-19 somites, RNA in situ) PMID:23873374; (Segmentation:10-13 somites, RNA in situ) PMID:23873374; 9 more
- sh3pxd2b (SH3 and PX domains 2B): (Segmentation:5-9 somites, RNA in situ); (Segmentation:10-13 somites, RNA in situ); 2 more
- ahcyl2b (adenosylhomocysteinase like 2b): (Segmentation:1-4 somites, RNA in situ); (Segmentation:5-9 somites, RNA in situ); 1 more
- kirrel2: (Segmentation:5-9 somites, RNA in situ); (Segmentation:1-4 somites, RNA in situ); 2 more
- pdia6: (Segmentation:14-19 somites, RNA in situ); (Pharyngula:Prim-5, RNA in situ); 9 more
- nr2f6b: (Segmentation:5-9 somites, RNA in situ); (Segmentation:1-4 somites, RNA in situ); 1 more
- kif26ab: (Pharyngula:Prim-5, RNA in situ)
- selenot1a: (Segmentation:14-19 somites, RNA in situ)
- tmed10: (Segmentation:14-19 somites, RNA in situ); (Segmentation:5-9 somites, RNA in situ); 2 more
- rgmb (repulsive guidance molecule BMP co-receptor b): (Segmentation:10-13 somites, RNA in situ); (Segmentation:1-4 somites, RNA in situ); 2 more
- drp2: (Segmentation:10-13 somites, RNA in situ) PMID:18042440
- sall1a (spalt-like transcription factor 1a): (Segmentation:10-13 somites, RNA in situ); (Segmentation:1-4 somites, RNA in situ) PMID:12590351; 2 more
- crip2: (Pharyngula:Prim-5, RNA in situ) PMID:40074973; (Segmentation:14-19 somites, RNA in situ) PMID:40074973; 6 more
- sb:cb68: (Pharyngula:Prim-25, RNA in situ); (Segmentation:20-25 somites, RNA in situ); 4 more
- chrd: (Segmentation:1-4 somites, RNA in situ) PMID:19236859; (Segmentation:10-13 somites, RNA in situ) PMID:19236859
- elf3: (Segmentation:5-9 somites, RNA in situ) PMID:36383615; (Larval:Protruding-mouth, RNA in situ) PMID:36383615; 1 more
- abcc6a: (Larval:Day 4, RNA in situ) PMID:33383974
- bcl2a: (Pharyngula:Prim-5, RNA in situ) PMID:22537491
- rgmd: (Segmentation:5-9 somites, RNA in situ); (Segmentation:14-19 somites, RNA in situ); 3 more
- dusp1: (Segmentation:14-19 somites, RNA in situ)
- lamb1b: (Hatching:Long-pec, RNA in situ) PMID:21246659; (Pharyngula:Prim-5, RNA in situ) PMID:21246659; 1 more
- lpp: (Hatching:Long-pec, RNA in situ) PMID:18582857; (Segmentation:14-19 somites, RNA in situ) PMID:18582857; 3 more
- fhl1b: (Segmentation:26+ somites, RNA in situ); (Segmentation:20-25 somites, RNA in situ); 2 more
- vegfc: (Larval:Protruding-mouth, RNA in situ) PMID:24046321; (Hatching:Long-pec, RNA in situ) PMID:24046321
- inka1a: (Segmentation:10-13 somites, RNA in situ); (Segmentation:1-4 somites, RNA in situ); 1 more
- hapln1a: (Segmentation:10-13 somites, RNA in situ) PMID:19267601
- colec12: (Segmentation:1-4 somites, RNA in situ); (Segmentation:14-19 somites, RNA in situ); 2 more
- grk4: (Hatching:Long-pec, RNA in situ) PMID:36810260
- prrc1: (Segmentation:1-4 somites, RNA in situ); (Segmentation:5-9 somites, RNA in situ) PMID:18342848; 4 more
- pth2ra: (Segmentation:14-19 somites, RNA in situ) PMID:21880859
- ctnnb1: (Pharyngula:Prim-5, RNA in situ); (Segmentation:5-9 somites, RNA in situ)
- chpt1: (Segmentation:10-13 somites, RNA in situ); (Segmentation:14-19 somites, RNA in situ); 2 more
- sncga: (Pharyngula:Prim-5, RNA in situ) PMID:24269816; (Pharyngula:Prim-5, RNA in situ); 12 more
- sec31a: (Segmentation:14-19 somites, RNA in situ); (Segmentation:20-25 somites, RNA in situ); 5 more
- zgc:77650: (Segmentation:10-13 somites, RNA in situ); (Segmentation:5-9 somites, RNA in situ); 2 more
- prickle2b: (Segmentation:10-13 somites, RNA in situ); (Segmentation:5-9 somites, RNA in situ); 1 more
- fthl27: (Segmentation:26+ somites, RNA in situ); (Segmentation:20-25 somites, RNA in situ); 4 more
- dlg3: (Segmentation:10-13 somites, RNA in situ); (Segmentation:1-4 somites, RNA in situ); 1 more
- col8a1a (collagen, type VIII, alpha 1a): (Hatching:Long-pec, RNA in situ); (Segmentation:20-25 somites, RNA in situ) PMID:19035365; 12 more
- nr2f1a: (Segmentation:14-19 somites, RNA in situ)
- bmpr1bb: (Segmentation:14-19 somites, RNA in situ) PMID:25058015
- tpm4a: (Segmentation:14-19 somites, RNA in situ)
- ackr4b: (Segmentation:14-19 somites, RNA in situ)
- aff3: (Segmentation:10-13 somites, RNA in situ); (Segmentation:5-9 somites, RNA in situ)
- bokb: (Segmentation:1-4 somites, RNA in situ); (Segmentation:5-9 somites, RNA in situ); 1 more
- irx1a (iroquois homeobox 1a): (Segmentation:14-19 somites, RNA in situ) PMID:16217788
- dre-mir-182: (Pharyngula:Prim-15, RNA in situ) PMID:26458334
- ldb2a: (Segmentation:10-13 somites, RNA in situ) PMID:25665164
- hdgfl2: (Segmentation:5-9 somites, RNA in situ)
- rgma: (Gastrula:Bud, RNA in situ) PMID:31399534; (Segmentation:5-9 somites, RNA in situ)
- selenow1: (Segmentation:14-19 somites, RNA in situ)
- zgc:63569: (Segmentation:10-13 somites, RNA in situ); (Segmentation:14-19 somites, RNA in situ); 2 more
- strbp: (Segmentation:14-19 somites, RNA in situ)
- wnk1b: (Pharyngula:Prim-15, RNA in situ) PMID:25171174; (Pharyngula:Prim-5, RNA in situ) PMID:25171174; 3 more
- pdcd6: (Segmentation:10-13 somites, RNA in situ); (Segmentation:1-4 somites, RNA in situ); 2 more
- tsc1a: (Segmentation:14-19 somites, RNA in situ)
- arfip2a: (Segmentation:14-19 somites, RNA in situ); (Segmentation:10-13 somites, RNA in situ); 2 more
- twist1a: (Pharyngula:Prim-25, RNA in situ) PMID:17685477
- mmd2a: (Pharyngula:Prim-5, RNA in situ) PMID:22814753
- wnk1a: (Pharyngula:Prim-15, RNA in situ) PMID:25171174; (Hatching:Long-pec, RNA in situ) PMID:25171174; 1 more
- rab2a: (Segmentation:5-9 somites, RNA in situ); (Segmentation:14-19 somites, RNA in situ); 2 more
- ltk: (Pharyngula:Prim-5, RNA in situ) PMID:18369445; (Segmentation:14-19 somites, RNA in situ) PMID:18369445
- lipg (lipase G, endothelial type): (Segmentation:5-9 somites, RNA in situ); (Segmentation:10-13 somites, RNA in situ); 2 more
- smoc2: (Segmentation:20-25 somites, RNA in situ); (Segmentation:20-25 somites, RNA in situ) PMID:25044883; 6 more
- faslg (Fas ligand (TNF superfamily, member 6)): (Hatching:Long-pec, RT-PCR) PMID:25071022
- khdrbs1b: (Segmentation:1-4 somites, RNA in situ); (Segmentation:5-9 somites, RNA in situ); 1 more
- lmbrd2a: (Segmentation:1-4 somites, RNA in situ); (Segmentation:5-9 somites, RNA in situ); 2 more
- calr3b: (Pharyngula:Prim-5, RNA in situ); (Segmentation:1-4 somites, RNA in situ); 7 more
- pmm2: (Segmentation:14-19 somites, RNA in situ); (Segmentation:10-13 somites, RNA in situ); 2 more
- pdlim5a: (Hatching:Long-pec, RNA in situ) PMID:17937393
- fmnl2b: (Hatching:Long-pec, RNA in situ) PMID:23072729
- tgfbr2b: (Pharyngula:Prim-15, RNA in situ) PMID:27499523
- zgc:100829: (Segmentation:10-13 somites, RNA in situ); (Segmentation:1-4 somites, RNA in situ); 1 more
- bicra: (Segmentation:10-13 somites, RNA in situ); (Segmentation:5-9 somites, RNA in situ); 1 more
- spon2a: (Pharyngula:Prim-25, RNA in situ) PMID:15677724; (Segmentation:5-9 somites, RNA in situ) PMID:9441663
- fosaa: (Pharyngula:Prim-5, RNA in situ) PMID:36077499
- ndr2: (Gastrula:Bud, RNA in situ) PMID:9698446
- ccdc80: (Segmentation:10-13 somites, RNA in situ) PMID:25205658; (Segmentation:5-9 somites, RNA in situ) PMID:25205658; 3 more
- scube1: (Segmentation:14-19 somites, RNA in situ) PMID:22609552
- fas: (Pharyngula:Prim-5, RT-PCR) PMID:25071022; (Hatching:Long-pec, RT-PCR) PMID:25071022
- copg2: (Segmentation:10-13 somites, RNA in situ); (Segmentation:1-4 somites, RNA in situ); 5 more
- mylk3: (Larval:Protruding-mouth, RNA in situ) PMID:20002541; (Larval:Day 4, RNA in situ) PMID:20002541; 1 more
- tmem134 (transmembrane protein 134): (Segmentation:14-19 somites, RNA in situ)
- sb:cb429: (Segmentation:14-19 somites, RNA in situ)
- zgc:113054: (Segmentation:10-13 somites, RNA in situ); (Segmentation:1-4 somites, RNA in situ); 1 more
- slc35b1: (Segmentation:14-19 somites, RNA in situ)
- rhoab: (Larval:Protruding-mouth, RNA in situ) PMID:16019189; (Larval:Day 4, RNA in situ) PMID:16019189; 2 more
- phip: (Pharyngula:Prim-15, RNA in situ) PMID:37891482; (Pharyngula:Prim-25, RNA in situ) PMID:37891482
- rreb1a: (Segmentation:14-19 somites, RNA in situ)
- col9a1b: (Segmentation:5-9 somites, RNA in situ); (Segmentation:10-13 somites, RNA in situ); 10 more
- rdh8a: (Segmentation:14-19 somites, RNA in situ)
- snai2: (Segmentation:10-13 somites, RNA in situ); (Segmentation:5-9 somites, RNA in situ); 2 more
- crabp2a: (Segmentation:14-19 somites, RNA in situ) PMID:15661643; (Pharyngula:Prim-5, RNA in situ) PMID:15661643
- spty2d1 (SPT2 chromatin protein domain containing 1): (Segmentation:5-9 somites, RNA in situ); (Segmentation:10-13 somites, RNA in situ); 2 more
- sh3kbp1: (Pharyngula:Prim-25, RNA in situ) PMID:23539215
- tgm1l1: (Hatching:Long-pec, RNA in situ) PMID:21809079; (Hatching:Pec-fin, RNA in situ) PMID:21809079
- cftr: (Segmentation:10-13 somites, RNA in situ) PMID:23487313
- tbx3a: (Gastrula:Bud, RNA in situ) PMID:10072792; (Segmentation:14-19 somites, RNA in situ) PMID:10331981; 4 more
- brd4: (Segmentation:10-13 somites, RNA in situ) PMID:18498094; (Segmentation:20-25 somites, RNA in situ) PMID:18498094; 2 more
- btg1: (Segmentation:1-4 somites, RNA in situ); (Segmentation:10-13 somites, RNA in situ); 5 more
- ufm1: (Segmentation:1-4 somites, RNA in situ); (Segmentation:10-13 somites, RNA in situ); 2 more
- septin6: (Pharyngula:Prim-5, RNA in situ); (Segmentation:10-13 somites, RNA in situ); 7 more
- slc16a2: (Pharyngula:Prim-5, RNA in situ) PMID:23161551
- nacc1a: (Segmentation:5-9 somites, RNA in situ)
- galnt18a: (Larval:Protruding-mouth, RNA in situ) PMID:25026003
- ccnd1: (Segmentation:10-13 somites, RNA in situ); (Segmentation:14-19 somites, RNA in situ); 2 more
- fgf3: (Segmentation:5-9 somites, RNA in situ) PMID:32345657
- smpx: (Segmentation:10-13 somites, RNA in situ) PMID:32197943
- srpx: (Pharyngula:Prim-5, RNA in situ); (Segmentation:20-25 somites, RNA in situ); 1 more
- lysmd2: (Segmentation:14-19 somites, RNA in situ)
- ddost (dolichyl-diphosphooligosaccharide--protein glycosyltransferase non-catalytic subunit): (Segmentation:1-4 somites, RNA in situ); (Segmentation:5-9 somites, RNA in situ); 1 more
- csnk1e: (Hatching:Long-pec, RNA in situ) PMID:18064361
- pdxdc1: (Segmentation:1-4 somites, RNA in situ); (Segmentation:14-19 somites, RNA in situ); 2 more
- ctslb: (Segmentation:1-4 somites, RNA in situ) PMID:32488346
- igfbp7: (Pharyngula:Prim-5, RNA in situ); (Hatching:Long-pec, RNA in situ); 5 more
- mxra8a: (Segmentation:20-25 somites, RNA in situ); (Pharyngula:Prim-5, RNA in situ); 1 more
- ntd5: (Segmentation:14-19 somites, RNA in situ); (Segmentation:26+ somites, RNA in situ); 7 more
- il17rd (interleukin 17 receptor D): (Segmentation:5-9 somites, RNA in situ); (Segmentation:1-4 somites, RNA in situ); 1 more
- zfyve28: (Segmentation:20-25 somites, RNA in situ)
- gan: (Larval:Days 7-13, RNA in situ) PMID:31503551; (Pharyngula:Prim-5, RNA in situ) PMID:31503551; 1 more
- prkaa1: (Segmentation:10-13 somites, RNA in situ); (Segmentation:1-4 somites, RNA in situ); 2 more
- rab11fip5a: (Larval:Day 4, RNA in situ) PMID:32973079
- tjp1b: (Pharyngula:Prim-5, RNA in situ) PMID:17632043; (Larval:Protruding-mouth, RNA in situ) PMID:17632043; 1 more
- mb: (Larval:Day 5, RNA in situ) PMID:19378255
- gmps (guanosine monophosphate synthase): (Segmentation:1-4 somites, RNA in situ); (Segmentation:5-9 somites, RNA in situ); 1 more
- dstyk: (Segmentation:5-9 somites, RNA in situ) PMID:31980602; (Pharyngula:Prim-5, RNA in situ) PMID:31995030; 7 more
- ier2a: (Segmentation:1-4 somites, RNA in situ) PMID:19164561
- pdgfrl: (Pharyngula:Prim-15, RNA in situ); (Pharyngula:Prim-25, RNA in situ)
- creb3l3l: (Segmentation:14-19 somites, RNA in situ)
- hoxc1a: (Segmentation:1-4 somites, RNA in situ); (Segmentation:5-9 somites, RNA in situ) PMID:11493564; 2 more
- id:ibd3293: (Segmentation:5-9 somites, RNA in situ)
- tmed9: (Pharyngula:Prim-5, RNA in situ); (Segmentation:1-4 somites, RNA in situ); 5 more
- kansl2: (Segmentation:5-9 somites, RNA in situ)
- cmn: (Segmentation:14-19 somites, immunohistochemistry) PMID:12112472; (Pharyngula:Prim-5, RNA in situ) PMID:12112472; 4 more
- hmgcrb: (Segmentation:1-4 somites, RNA in situ); (Segmentation:10-13 somites, RNA in situ); 1 more
- admp: (Gastrula:Bud, RNA in situ) PMID:11784095
- uap1: (Segmentation:10-13 somites, RNA in situ); (Segmentation:5-9 somites, RNA in situ); 2 more
- lamb1a: (Pharyngula:Prim-15, RNA in situ); (Pharyngula:Prim-5, RNA in situ); 6 more
- id:ibd1228: (Segmentation:5-9 somites, RNA in situ)
- oip5-as1: (Larval:Protruding-mouth, RNA in situ) PMID:22196729
- tie1: (Hatching:Long-pec, RNA in situ) PMID:18388326
- calub (calumenin b): (Segmentation:5-9 somites, RNA in situ); (Segmentation:1-4 somites, RNA in situ); 2 more
- znf703: (Segmentation:10-13 somites, RNA in situ); (Segmentation:14-19 somites, RNA in situ); 2 more
- utrn: (Segmentation:10-13 somites, RNA in situ) PMID:18042440
- wipi1: (Segmentation:1-4 somites, RNA in situ); (Segmentation:14-19 somites, RNA in situ); 2 more
- ugcg (UDP-glucose ceramide glucosyltransferase): (Segmentation:10-13 somites, RNA in situ); (Segmentation:5-9 somites, RNA in situ); 2 more
- esrp1: (Pharyngula:Prim-25, RNA in situ) PMID:29180615
- tomm22 (translocase of outer mitochondrial membrane 22 homolog (yeast)): (Segmentation:26+ somites, RNA in situ); (Segmentation:20-25 somites, RNA in situ); 1 more
- pld1a: (Segmentation:10-13 somites, RNA in situ) PMID:19389349; (Segmentation:14-19 somites, RNA in situ) PMID:19389349; 2 more
- ccne1: (Segmentation:5-9 somites, RNA in situ); (Segmentation:10-13 somites, RNA in situ); 1 more
- efemp2a: (Pharyngula:Prim-5, RNA in situ) PMID:22771579; (Hatching:Long-pec, RNA in situ) PMID:22771579
- pdia5 (protein disulfide isomerase family A, member 5): (Segmentation:14-19 somites, RNA in situ); (Segmentation:5-9 somites, RNA in situ); 5 more
- slc20a1a (solute carrier family 20 member 1a): (Segmentation:26+ somites, RNA in situ); (Segmentation:20-25 somites, RNA in situ); 1 more
- rabl6a: (Segmentation:1-4 somites, RNA in situ); (Segmentation:10-13 somites, RNA in situ); 1 more
- mmp9: (Segmentation:5-9 somites, RNA in situ) PMID:16815100; (Segmentation:14-19 somites, RNA in situ) PMID:16815100; 1 more
- mpp7a: (Segmentation:26+ somites, RNA in situ) PMID:10446262
- col11a1b: (Larval:Protruding-mouth, RNA in situ) PMID:20102740; (Pharyngula:Prim-15, RNA in situ) PMID:20102740
- fam3c: (Segmentation:14-19 somites, RNA in situ); (Segmentation:1-4 somites, RNA in situ); 2 more
- zgc:91999: (Pharyngula:Prim-25, RNA in situ); (Pharyngula:Prim-5, RNA in situ); 3 more
- ssr4: (Segmentation:1-4 somites, RNA in situ); (Segmentation:10-13 somites, RNA in situ); 2 more
- im:7148949: (Segmentation:14-19 somites, RNA in situ); (Segmentation:5-9 somites, RNA in situ); 2 more
- tm9sf1: (Segmentation:14-19 somites, RNA in situ); (Segmentation:5-9 somites, RNA in situ); 2 more
- irf2bp2a: (Segmentation:5-9 somites, RNA in situ); (Segmentation:1-4 somites, RNA in situ); 2 more
- trip11: (Segmentation:10-13 somites, RNA in situ); (Segmentation:1-4 somites, RNA in situ); 5 more
- mctp2a: (Pharyngula:Prim-5, RNA in situ) PMID:32001375
- alox12: (Segmentation:14-19 somites, RNA in situ)
- si:dkeyp-118a3.2: (Segmentation:26+ somites, RNA in situ); (Segmentation:14-19 somites, RNA in situ); 4 more
- hoxd4a: (Pharyngula:Prim-5, RNA in situ) PMID:18627100
- cabp1a: (Larval:Day 5, RNA in situ) PMID:23341937; (Hatching:Long-pec, RNA in situ) PMID:23341937
- selenom: (Segmentation:10-13 somites, RNA in situ); (Segmentation:20-25 somites, RNA in situ); 5 more
- znf219: (Hatching:Long-pec, RNA in situ) PMID:24155663; (Segmentation:26+ somites, RNA in situ) PMID:24155663; 1 more
- septin2: (Segmentation:1-4 somites, RNA in situ); (Segmentation:14-19 somites, RNA in situ); 2 more
- pdlim1: (Segmentation:1-4 somites, RNA in situ); (Segmentation:5-9 somites, RNA in situ); 1 more
- actn1: (Pharyngula:Prim-25, RNA in situ) PMID:19842183
- ephb4a: (Segmentation:14-19 somites, RNA in situ)
- dtnbb: (Segmentation:10-13 somites, RNA in situ) PMID:18042440
- aldh4a1: (Segmentation:14-19 somites, RNA in situ)
- pax1b: (Hatching:Long-pec, RNA in situ) PMID:24463529
- ggcx: (Segmentation:1-4 somites, RNA in situ); (Segmentation:5-9 somites, RNA in situ); 5 more
- ihha: (Larval:Day 4, RNA in situ) PMID:16292774
- pkd1a: (Hatching:Long-pec, RNA in situ) PMID:20335443
- emilin3a (elastin microfibril interfacer 3a): (Segmentation:14-19 somites, RNA in situ) PMID:18095348; (Segmentation:20-25 somites, RNA in situ) PMID:18095348; 3 more
- rcn1: (Segmentation:1-4 somites, RNA in situ); (Segmentation:20-25 somites, RNA in situ); 4 more
- agxt2 (alanine--glyoxylate aminotransferase 2): (Segmentation:14-19 somites, RNA in situ)
- adipor1a (adiponectin receptor 1a): (Hatching:Long-pec, RNA in situ) PMID:18489000
- prickle1a: (Segmentation:10-13 somites, RNA in situ); (Segmentation:1-4 somites, RNA in situ); 1 more
- rasgrp4: (Pharyngula:Prim-25, RNA in situ) PMID:23184941; (Hatching:Long-pec, RNA in situ) PMID:23184941
- mxi1: (Segmentation:10-13 somites, RNA in situ); (Segmentation:1-4 somites, RNA in situ); 1 more
- xbp1: (Segmentation:5-9 somites, RNA in situ); (Pharyngula:Prim-5, RNA in situ); 6 more
- zmat1: (Segmentation:14-19 somites, RNA in situ)
- im:7158479: (Segmentation:14-19 somites, RNA in situ)
- f2r: (Hatching:Long-pec, RNA in situ) PMID:21181945
- depdc5: (Segmentation:14-19 somites, RNA in situ) PMID:29861134; (Pharyngula:Prim-5, RNA in situ) PMID:29861134; 1 more
- fstl1b (follistatin like 1b): (Pharyngula:Prim-5, RNA in situ); (Segmentation:10-13 somites, RNA in situ); 5 more
- ankhb (ANKH inorganic pyrophosphate transport regulator b): (Larval:Protruding-mouth, RNA in situ) PMID:39311118; (Hatching:Long-pec, RNA in situ) PMID:39311118; 1 more
- wu:cegs2524: (Segmentation:20-25 somites, RNA in situ); (Segmentation:5-9 somites, RNA in situ); 1 more
- etv5a: (Pharyngula:Prim-15, RNA in situ); (Pharyngula:Prim-25, RNA in situ); 4 more
- uros: (Pharyngula:Prim-5, RNA in situ) PMID:18065431
- cltca (clathrin, heavy chain a (Hc)): (Segmentation:10-13 somites, RNA in situ); (Segmentation:1-4 somites, RNA in situ); 1 more
- clu: (Segmentation:14-19 somites, RNA in situ) PMID:25434681
- foxp1b: (Segmentation:14-19 somites, RNA in situ) PMID:17876603; (Segmentation:20-25 somites, RNA in situ) PMID:17876603; 3 more
- lhfpl4a: (Pharyngula:Prim-5, RNA in situ) PMID:21742057; (Larval:Protruding-mouth, RNA in situ) PMID:21742057; 1 more
- col9a3: (Pharyngula:Prim-25, RNA in situ); (Segmentation:5-9 somites, RNA in situ); 7 more
- itgav: (Segmentation:1-4 somites, RNA in situ) PMID:17626277
- hdlbpa: (Segmentation:10-13 somites, RNA in situ); (Pharyngula:Prim-5, RNA in situ); 7 more
- smad10a: (Segmentation:14-19 somites, RNA in situ); (Segmentation:5-9 somites, RNA in situ); 2 more
- im:7144813: (Pharyngula:Prim-15, RNA in situ); (Segmentation:26+ somites, RNA in situ); 3 more
- hspb8: (Hatching:Long-pec, RNA in situ) PMID:18161059; (Segmentation:10-13 somites, RNA in situ) PMID:18161059
- sparc: (Segmentation:20-25 somites, RNA in situ); (Segmentation:20-25 somites, RNA in situ) PMID:23183322; 13 more
- si:dkey-112a7.4: (Segmentation:10-13 somites, RNA in situ); (Segmentation:1-4 somites, RNA in situ); 1 more
- tcf7l1a: (Segmentation:26+ somites, RNA in situ); (Segmentation:20-25 somites, RNA in situ); 5 more
- dip2ba: (Segmentation:1-4 somites, RNA in situ); (Segmentation:10-13 somites, RNA in situ); 2 more
- fkbp14: (Segmentation:10-13 somites, RNA in situ); (Segmentation:5-9 somites, RNA in situ); 1 more

Structure: notochord
Rod-like principal supportive element of the embryo and larva, present in the midline just ventral to the neural tube, and differentiating during the segmentation period to form large vacuolated epithelial cells and a surrounding sheath of fibrous and elastic layers. Layering of the sheath may differ in structure, thickness and development among groups; in cypriniforms there are actually three very thin layers to the sheath. A functional, well developed notochord is present throughout life in certain basal fish groups but not in cypriniforms.
Identifier: ZFA:0000135
Synonyms: notocord
Parent terms: is a anatomical entity; is a portion of tissue
Child terms with annotated genes: notochord posterior region (35); notochord outer sheath cell (10); notochord inner cell (3)
